# GOBP_BONE_MORPHOGENESIS

Organism: Homo sapiens
Source: MSigDB 2026.2.Hs, GO biological process

bone morphogenesis

Members (48):
LRP5, MMP13, TGFB1, SFRP4, TMEM119, GHR, TWIST1, SOX9, RARG, STC1, TSKU, NPR2, BMP4, BMPR1B, CER1, CYP26B1, ATF2, SCX, BMPR2, ATG9B, FREM1, TFAP2A, IFITM5, HOXA11, FGFR2,
CTDSPL2, ATG9A, POR, TIFAB, OSR2, COL13A1, NPPC, ACTN3, MSX2, MEGF8, COL3A1, RAB23, SKI, NEUROG1, MEF2C, LTF, INPPL1, FOXC1, PHOSPHO1, DCANP1, FGFR3, TRPV4, DLX5

Exact source: GO:0060349
